Kinase: TTK (TTK protein kinase)
Species: Homo sapiens
Database: KEA3, Cheng.PPI library
Content: binding partners compiled by Cheng and colleagues

Interacting proteins (14):
- AZU1 (azurocidin 1)
- CDC16 (cell division cycle 16)
- CDC20 (cell division cycle 20)
- CDC27 (cell division cycle 27)
- CDCA8 (cell division cycle associated 8)
- CDH1 (cadherin 1)
- HDAC7 (histone deacetylase 7)
- KNL1 (kinetochore scaffold 1)
- MAPK6 (mitogen-activated protein kinase 6)
- RPS6KA1 (ribosomal protein S6 kinase A1)
- TACC2 (transforming acidic coiled-coil containing protein 2)
- TP53 (tumor protein p53)
- TUBB (tubulin beta class I)
- TUBB1 (tubulin beta 1 class VI)
